Organism: Homo sapiens
Source: miEAA, Cellular miRNAome Highly expressed mature

microRNAs (13):
hsa-miR-127-3p hsa-miR-100-5p hsa-miR-92a-3p hsa-miR-10a-5p hsa-miR-26a-5p hsa-let-7f-5p hsa-miR-22-3p hsa-let-7a-5p hsa-miR-99b-5p hsa-miR-222-3p hsa-miR-143-3p hsa-miR-191-5p hsa-miR-21-5p

microRNA set: Highly expressed in Myofibroblast
